Organism: Homo sapiens
Source: GenCC gene-disease validity submissions

Genes (3):
- NPHP1 (nephrocystin 1): moderate (autosomal recessive, Ambry Genetics); supportive (autosomal recessive, Orphanet) PMID:20301500 PMID:20615230; definitive (autosomal recessive, G2P)
- RPGRIP1L (RPGRIP1 like): supportive (autosomal recessive, Orphanet) PMID:20301500 PMID:20615230
- TMEM237 (transmembrane protein 237): supportive (autosomal recessive, Orphanet) PMID:20301500 PMID:22152675

Disease: Joubert syndrome with renal defect
Identifier: MONDO:0012308
